Organism: Mus musculus
Source: miEAA, GO Annotations indirect mature

microRNAs (1):
mmu-let-7b-5p

microRNA set: phospholipase C-activating adrenergic receptor signaling pathway (GO:0071882)
